Organism: Homo sapiens
Source: Harmonizome dataset GO Molecular Function Annotations
Set type: molecular function
Association: gene-molecular function associations from curated gene annotations
Measurement: association by literature curation

Genes (27):
COA6, COX10, COX11, COX15, COX4I1, COX4I2, COX5A, COX5B, COX6A1, COX6A2, COX6B1, COX6B2, COX6C, COX7A1, COX7A2, COX7A2L, COX7B, COX7B2, COX7C, COX8A, COX8C, COXFA4, CYB5A, MT-CO1, MT-CO2,
MT-CO3, SURF1

Gene set: oxidoreductase activity, acting on a heme group of donors, oxygen as acceptor
Catalysis of an oxidation-reduction (redox) reaction in which a heme group acts as a hydrogen or electron donor and reduces oxygen. (Gene Ontology, GO_0016676)
Link: http://amigo.geneontology.org/amigo/term/GO:0016676
